Organism: Saccharomyces cerevisiae S288C
Source: Alliance of Genome Resources disease annotations
Evidence codes: IEA electronic annotation; ISS sequence or structural similarity

Associated genes (3):
- MDH2 (malate dehydrogenase MDH2): implicated via orthology, IEA based on MDH2 (Hsa)
- MDH3 (malate dehydrogenase MDH3): implicated via orthology, IEA based on MDH2 (Hsa)
- MDH1 (malate dehydrogenase MDH1): implicated, ISS based on MDH2 (Hsa) PMID:27989324 | implicated via orthology, IEA based on MDH2 (Hsa)

Disease: developmental and epileptic encephalopathy 51
A developmental and epileptic encephalopathy characterized by onset of intractable seizures and hypotonia in the first days or weeks of life and severely delayed psychomotor development that has material basis in homozygous or compound heterozygous mutation in the MDH2 gene on chromosome 7q11.
Identifier: DOID:0080433
Synonyms: DEE51; early infantile epileptic encephalopathy 51; EIEE51
Parent terms: is a early infantile epileptic encephalopathy; is a autosomal recessive disease; is a developmental and epileptic encephalopathy
